ZNF207 (zinc finger protein 207)
Homo sapiens, ChEA3 tissue library, brain

Content: genes co-expressed with the factor in samples of this tissue

Co-expressed genes (300):
ZNF286A, ANKRD10, PPP6R3, NUSAP1, EIF4E, SRSF3, SRSF10, XRCC5, TGFBR1, CSNK1A1, TMEM33, NUP107, FANCD2, MTPAP, SINHCAF, MAPK1IP1L, DCLRE1C, PAFAH1B2, NONO, RRM1, ARID2, SRP9, PTTG1, LBR, PTBP2,
DDX5, HNRNPR, THUMPD1, SAR1A, EIF3E, AASS, ARF6, NUP35, HMGN2, CAPZA1, CHD1, HMGB2, TMEM209, SUPT16H, PRPF40A, CCNB2, RBMX, TOR1AIP2, AKAP13, KIF20B, PSMA2, CKS2, PAICS, G3BP1, SF3B1,
CCNB1, LDHB, TOB1, BIRC5, IGDCC4, ILF2, SKIDA1, CASP2, SET, CKAP5, PHIP, MRPL42, NUP43, BARD1, PAPOLA, HNRNPA2B1, RO60, H2AZ1, EIF2S3, TRA2A, TRIM59, RP11-572P18.1, CCNG1, ZFHX4, ITGB3BP,
MED23, PSMD11, TIA1, THRAP3, SYNE2, ANP32E, FDFT1, SBNO1, CENPE, MTF2, AURKB, OCLN, RPL7, HSF2, INTS6, FUBP1, TOP2A, MMS22L, LSM12, ECT2, KPNA2, RANBP17, UBA6, GTSF1, SRSF6,
BAG4, CBX5, TMPO, WTAP, ALPK1, RIMKLB, CHD7, ZMYM1, ZNF121, BZW1, SREK1, AC008072.1, LCLAT1, MCTP2, INO80D, TUBB, SRGAP2C, MDM4, HMGB1, LDHAL6CP, ZNF518B, WEE1, CCDC14, NCAPG, KLHL28,
RP1-76C18.1, TMEM39A, KIF23, ZNF451, RDH16, SMC3, TPX2, NDC80, MKI67, STMN1, TTK, PPP1CB, PSMB5, DMTF1, CNOT9, REST, RP4-635E18.9, RP11-16E23.4, KIF20A, DELEC1, RESF1, ZNF292, TUBA1A, ZFP42, EFCAB3,
PAN3, HBP1, HSP90AB1, TBL1XR1, ETNK1, KIF2C, TMEM41B, TECRL, TIGD1, BRCA2, SLX4IP, AQR, NUDT19, GDI2, USP3, GNAI3, HNRNPC, TLK1, RP11-153M7.3, HTRA4, POGZ, DERL2, ERV3-1, CDK1, GGNBP1,
PPIP5K2, POGLUT1, KIF18A, ABCE1, PARP15, ZNF286B, NXNL2, IDH1, MORF4L1, XPO1, ACSM2A, ALG10B, SMC4, WNK3, ORC4, TMEM236, TCF4, FZD3, GPBP1, SSBP2, PCDHA4, MCOLN3, MELK, STRN3, H3-3B,
RARS2, LINC02898, SMC2, DCUN1D4, TMEM182, SLC5A1, EYA3, CTD-2554C21.2, WSB1, HMGA2, ARHGAP15, WDR75, EXOSC8, PDCD4, CHP1, BRIP1, POTEC, KIF11, CREB1, THOC2, TSPAN6, C18orf54, CFAP69, KIF14, CYSLTR1,
ASPM, UBE2G1, G2E3, HMMR, PSMC6, CDC20, FAM111A, DCP2, PHTF2, PIAS1, FANCI, ZNF518A, NOL11, TP53BP1, NFIA, AEBP2, SRSF2, ASB3, BUB1, NUP37, HMGCS1, ADNP, MIER1, CCDC66, QRICH1,
NANOG, HAT1, GPN1, GADL1, RP11-386I23.1, DEPDC1, MORC4, TMX1, HTN1, CTC-359D24.3, DHX15, CENPC, NR6A1, PLK1, PSMA4, LCOR, PRIM1, TGIF1, KDM5B, ZGRF1, SARNP, RBM4, TPH2, PGM3, CKAP2L,
NBPF26, ZNF562, DLGAP5, XRRA1, DPYSL2, NFIB, ESCO2, RP11-1070B7.3, DCAF13, HELLS, OSTC, MARCKS, GSTP1, DNA2, PRKD3, KNSTRN, SLC35F1, NHSL1, CENPN, RAD52, RP11-307A17.2, IGF2BP3, EYS, TMEM154, BMPR1A
